GOBP_INORGANIC_ANION_TRANSPORT
Homo sapiens, MSigDB 2026.2.Hs, GO biological process

inorganic anion transport

Exact source: GO:0015698

Members (155):
ABCB1, ABCC6, ABCG2, ANKH, ANO1, ANO10, ANO2, ANO3, ANO4, ANO5, ANO6, ANO7, ANO8, ANO9, APOL1, AQP6, ATP8B1, BEST1, BEST2, BEST3, BEST4, BSND, CASR, CEBPB, CFTR,
CHGB, CLCA1, CLCA2, CLCA4, CLCC1, CLCN1, CLCN2, CLCN3, CLCN4, CLCN5, CLCN6, CLCN7, CLCNKA, CLCNKB, CLDN3, CLIC1, CLIC2, CLIC3, CLIC4, CLIC5, CLIC6, CLNS1A, CRY2, DCD, ENPP1,
FGF23, FXYD3, GABRA1, GABRA2, GABRA3, GABRA4, GABRA5, GABRA6, GABRB1, GABRB2, GABRB3, GABRD, GABRE, GABRG1, GABRG2, GABRG3, GABRP, GABRQ, GABRR1, GABRR2, GABRR3, GLRA1, GLRA2, GLRA3, GLRB,
KCNK1, KCNK2, KCNQ1, LRRC8A, MFSD8, OCA2, OSTM1, P2RX5, P2RY4, PACC1, RACGAP1, SFRP4, SLC11A1, SLC12A1, SLC12A2, SLC12A3, SLC12A4, SLC12A5, SLC12A6, SLC12A7, SLC12A8, SLC12A9, SLC13A1, SLC13A4, SLC17A1,
SLC17A3, SLC17A4, SLC17A6, SLC17A7, SLC17A8, SLC1A1, SLC1A3, SLC1A4, SLC1A7, SLC20A1, SLC20A2, SLC25A10, SLC25A14, SLC25A27, SLC25A3, SLC25A30, SLC26A1, SLC26A10P, SLC26A11, SLC26A2, SLC26A3, SLC26A4, SLC26A5, SLC26A6, SLC26A7,
SLC26A8, SLC26A9, SLC34A1, SLC34A2, SLC34A3, SLC37A1, SLC37A2, SLC37A4, SLC4A1, SLC4A10, SLC4A11, SLC4A2, SLC4A3, SLC4A8, SLC4A9, SLC5A5, SLC5A6, SLC5A8, SLC61A1, SLC6A1, SLC6A14, SLC6A2, TMC4, TSPO, TTYH1,
TTYH2, TTYH3, UCP2, VDR, XPR1
